Organism: Homo sapiens
Source: Enrichr library DisGeNET
Set type: genes associated with a disease
Resource: https://www.disgenet.org

Genes (32):
TAS2R38, GPR42, ADRA1A, CSN2, FZD4, RET, ADRA2B, F9, SSTR4, IL13, CCDC6, CXCR6, OXER1, PTCH1, GPRC6A, RGS21, LGR6, TAS2R16, ACKR3, GPR151, EDNRA, LPAR2, CA6, MRGPRX1, APRT,
GPR166P, BRS3, LPAR3, MRGPRX4, GPBAR1, VN1R17P, MRGPRX3

Gene set: Taste bitter
